Gene set: YTHDF1
Species: Homo sapiens
Database: Enrichr library BioPlex 2017
Set type: proteins that physically interact with the named protein or belong to its complex
Resource: http://bioplex.hms.harvard.edu/

Genes (21):
ACOX3, CCL22, CDIPT, CTSG, DNAJC11, DNASE2B, EMID1, FADS3, FAF1, IQCN, KCNJ10, MEPCE, MFGE8, PLPPR2, SLC25A11, ST8SIA3, SYNCRIP, TIMCC, TMEM184B, TUT1, YTHDF3
